PGRMC2 (Homo sapiens): relations recorded in MSigDB transcription factor motif sets

PGRMC2 has its expression controlled by EGR1; EGR2; EGR3; MAF; MAX; MAZ; MYC; NRF1; SP1.